Coexpression Predicted GO Biological Process 2018
Organism: Caenorhabditis elegans
Source: WormEnrichr
Each entry lists genes predicted for the term from their co-expression with genes already linked to it.

protein ubiquitination (GO:0016567): tdpt-1, dscc-1, tbp-1, gld-3, plk-1, rad-51
